Decreased Inguinal Fat Pad Weight MP:0009293
Mus musculus, Enrichr library MGI Mammalian Phenotype Level 4 2024

Set type: genes associated with a phenotype
Resource: http://www.informatics.jax.org/

Genes (32):
Acer1, Adig, Dok1, Bscl2, Bub1b, C1qtnf2, Ccny, Cidec, Cyth3, Drd2, Eif4ebp1, Eif4h, Esrra, G0s2, Ghr, Gng3, Id2, LINC01157, Lpin1, Mstn, Npffr2, Npr3, Npy6r, Plin1, Pnrc2,
Pparg, Ptpn1, Rbl1, Rps6kb1, Rxfp4, Samd4, Zfp467
